microRNA set: regulation of mitochondrial transcription (GO:1903108)
Species: Homo sapiens
Database: miEAA, GO Annotations indirect mature

microRNAs (1):
hsa-miR-197-3p
